# positive regulation of cilium assembly

Organism: Sus scrofa
Source: Gene Ontology annotations
Aspect: biological process
Evidence codes: IBA biological aspect of ancestor; IEA electronic annotation

Any process that activates or increases the frequency, rate or extent of the formation of a cilium.

Genes annotated directly (2):
- TAPT1 (transmembrane anterior posterior transformation 1): involved in, IBA; IEA
- PPP1R35 (protein phosphatase 1 regulatory subunit 35): involved in, IBA; IEA

Genes annotated directly: involved in, IEA (16):
- ARHGAP35 (Rho GTPase activating protein 35)
- CCDC88A (coiled-coil domain containing 88A)
- CCP110 (centriolar coiled-coil protein 110)
- CEP120 (centrosomal protein 120)
- CROCC (ciliary rootlet coiled-coil, rootletin)
- CUL3 (cullin 3)
- FUZ (fuzzy planar cell polarity protein)
- IFT20 (intraflagellar transport 20)
- KCTD10 (potassium channel tetramerization domain containing 10)
- MARK4 (microtubule affinity regulating kinase 4)
- MNS1 (meiosis specific nuclear structural 1)
- RAB11FIP3 (RAB11 family interacting protein 3)
- RABL3 (RAB, member of RAS oncogene family like 3)
- RBX1 (ring-box 1)
- SAXO1 (stabilizer of axonemal microtubules 1)
- TMEM216 (transmembrane protein 216)

Further genes annotated to more specific terms (6):
SEPTIN7, WRAP73, CEP135, ZMYND10, SEPTIN9, HAP1

Identifier: GO:0045724
Synonyms: up regulation of cilium assembly; up-regulation of cilium assembly; upregulation of cilium assembly
Parent terms: is a positive regulation of plasma membrane bounded cell projection assembly; is a regulation of cilium assembly; is a positive regulation of organelle assembly
Regulates: positively regulates cilium assembly
Child terms with annotated genes: positive regulation of non-motile cilium assembly (5); positive regulation of motile cilium assembly (1)
